# telencephalon (part 2 of 8)

Organism: Mus musculus
Source: Alliance of Genome Resources curated wild-type expression
Aspect: anatomical structure
Further genes annotated only to more specific terms: 4878

Genes expressed here, continued:
- Ntf3: (TS22, RNA in situ) PMID:14681479
- Rnd3: (TS19, RNA in situ) PMID:16602821
- Dpy19l1: (TS22, immunohistochemistry) PMID:22028030; (TS20, RNA in situ) PMID:22028030
- Wt1: (TS22, RNA in situ) PMID:14681479
- Ywhag: (TS19, RNA in situ) PMID:16602821; (TS22, RNA in situ) PMID:14681479
- Pak3: (TS28, northern) PMID:10352232; (TS22, RNA in situ) PMID:39664574
- Enoph1: (TS22, RNA in situ) PMID:14681479
- Idh3b: (TS22, RNA in situ) PMID:14681479
- Tars3: (TS22, RNA in situ) PMID:14681479
- Gsta4: (TS22, RNA in situ) PMID:14681479
- Prps1: (TS19, RNA in situ) PMID:16602821
- Lrp5: (TS22, RNA in situ) PMID:14681479
- Pbx3: (TS23, RNA in situ) PMID:16434237; (TS20, RNA in situ) PMID:34170322; 1 more
- Ccr4: (TS19, RNA in situ) PMID:16602821
- Tead1: (TS21, RNA in situ) PMID:39557142; (TS28, immunohistochemistry) PMID:39557142; 2 more
- Rbl2: (TS16, RT-PCR) PMID:34746147
- Slc35f2: (TS22, RNA in situ) PMID:14681479
- Cntn1: (TS22, RNA in situ) PMID:14681479
- Hmgn5: (TS20, RNA in situ) PMID:21194568; (TS18, RNA in situ) PMID:21194568
- Axl (AXL receptor tyrosine kinase): (TS28, RT-PCR); (TS19, RNA in situ) PMID:16602821; 1 more
- Cxcl15: (TS19, RNA in situ) PMID:16602821
- Ddx17: (TS19, RNA in situ) PMID:16602821
- Tubb3: (TS22, western) PMID:37113766; (TS22, western) PMID:35735108; 38 more
- Kmt2c: (TS15, RNA in situ) PMID:16459028
- Magoh: (TS17, immunohistochemistry) PMID:27618312; (TS17, RT-PCR) PMID:27618312
- Afmid: (TS22, RNA in situ) PMID:14681479
- Myt1l: (TS20, RNA in situ) PMID:9130664; (TS20, RNA in situ) PMID:24214099; 8 more
- Fabp7: (TS25, RNA in situ) PMID:14651920; (TS17, RNA in situ) PMID:7956838; 13 more
- Akap9 (A kinase anchor protein 9): (TS19, RNA in situ) PMID:16602821
- Acss1: (TS22, RNA in situ) PMID:14681479
- Rbpj: (TS22, RT-PCR) PMID:11937492
- Cdh6: (TS24, RT-PCR) PMID:15142957; (TS25, RNA in situ) PMID:15163631; 2 more
- Rps27l: (TS21, RNA in situ) PMID:14651920; (TS25, RNA in situ) PMID:14651920; 1 more
- Nagk: (TS22, RNA in situ) PMID:14681479
- Naip1: (TS20, RNA in situ) PMID:11930148; (TS22, RNA in situ) PMID:11930148; 1 more
- Foxp2: (TS19, RNA in situ) PMID:16602821; (TS20, RNA in situ) PMID:34170322
- Csnk1e (casein kinase 1, epsilon): (TS19, RNA in situ) PMID:16602821; (TS22, RNA in situ) PMID:14681479
- Hivep2: (TS23, RNA in situ) PMID:14624490; (TS25, RNA in situ) PMID:14624490; 3 more
- Cdh15 (cadherin 15): (TS19, RNA in situ) PMID:16602821
- Kcnab3: (TS19, RNA in situ) PMID:16602821
- Chrm5: (TS19, RNA in situ) PMID:16602821
- Nampt: (TS22, RNA in situ) PMID:14681479
- Ybx3: (TS17, RNA in situ) PMID:20059953; (TS15, RNA in situ) PMID:20059953
- Slc31a1: (TS22, RNA in situ) PMID:14681479
- Anp32a (acidic nuclear phosphoprotein 32 family member A): (TS22, RNA in situ) PMID:14681479
- Kat5: (TS20, RNA in situ) PMID:17517537
- Mpped2: (TS20, RNA in situ) PMID:34170322
- Cdk17: (TS19, RNA in situ) PMID:16602821
- Chst1: (TS22, RNA in situ) PMID:14681479
- Nrcam: (TS22, RNA in situ) PMID:14681479; (TS27, immunohistochemistry) PMID:11329126
- Myo10 (myosin X): (TS19, RNA in situ) PMID:16602821
- Dmbx1: (TS19, RNA in situ) PMID:16602821
- Cited2: (TS22, RNA in situ) PMID:14681479; (TS17, RNA in situ) PMID:19598128
- Rps3: (TS22, RNA in situ) PMID:24165879
- Mcfd2: (TS19, RNA in situ) PMID:16602821
- Epb41l3: (TS19, RNA in situ) PMID:16602821
- Meis2 (Meis homeobox 2): (TS18, RNA in situ) PMID:15618518; (TS17, RNA in situ) PMID:15618518; 10 more
- Manf: (TS19, RNA in situ) PMID:16602821
- Cd86: (TS19, RNA in situ) PMID:16602821
- Tkt: (TS22, RNA in situ) PMID:14681479
- B3gat2: (TS22, RNA in situ) PMID:14681479
- Tctn2 (tectonic family member 2): (TS19, RNA in situ) PMID:16602821
- Epha4: (TS23, RNA in situ) PMID:7609620; (TS25, immunohistochemistry) PMID:14516691; 11 more
- Atp5f1c: (TS22, RNA in situ) PMID:14681479
- Uso1: (TS19, RNA in situ) PMID:16602821
- Myh7 (myosin, heavy polypeptide 7, cardiac muscle, beta): (TS24, RT-PCR) PMID:15142957
- Atf7: (TS19, RNA in situ) PMID:16602821
- Amer3: (TS19, RNA in situ) PMID:20503382; (TS21, RNA in situ) PMID:20503382; 2 more
- Dock6: (TS28, western) PMID:23462102
- Mre11a: (TS16, RT-PCR) PMID:34746147
- Camta1: (TS19, RNA in situ) PMID:16602821
- Hbegf: (TS21, immunohistochemistry) PMID:11684657; (TS24, immunohistochemistry) PMID:11684657
- Xcr1 (chemokine (C motif) receptor 1): (TS19, RNA in situ) PMID:16602821
- Yars2: (TS22, RNA in situ) PMID:14681479
- Brpf1 (bromodomain and PHD finger containing, 1): (TS21, knock-in reporter) PMID:24646517; (TS19, knock-in reporter) PMID:24646517
- Limk1: (TS15, RNA in situ) PMID:8541208
- Nkx2-4: (TS22, RNA in situ) PMID:14681479
- Ppp6c: (TS19, RNA in situ) PMID:16602821
- Duxbl1: (TS23, RNA in situ) PMID:21267068
- Ogt: (TS22, RNA in situ) PMID:14681479
- Pou5f1: (TS19, RNA in situ) PMID:16602821
- Dusp3: (TS19, RNA in situ) PMID:16602821
- Scube2: (TS17, RNA in situ) PMID:21822616; (TS19, RNA in situ) PMID:21822616; 3 more
- Gemin2: (TS19, RNA in situ) PMID:16602821
- Crebzf: (TS19, RNA in situ) PMID:16602821; (TS22, RNA in situ) PMID:14681479
- Mnx1: (TS17, RNA in situ) PMID:15618518
- Pde1c: (TS19, RNA in situ) PMID:16602821; (TS22, RNA in situ) PMID:14681479
- Gata2: (TS22, RNA in situ) PMID:14681479; (TS17, RNA in situ) PMID:10357893; 1 more
- Lingo1: (TS19, RNA in situ) PMID:16602821
- Lrrc4: (TS19, RNA in situ) PMID:16602821; (TS17, RNA in situ) PMID:18848646
- Slc52a3: (TS28, RT-PCR) PMID:26976849
- Trim21: (TS19, RNA in situ) PMID:16602821
- Plp1: (TS27, RNA in situ) PMID:7869079; (TS20, RNA in situ) PMID:12930780; 4 more
- Acvr1: (TS20, RNA in situ) PMID:7577669
- Six3: (TS20, RNA in situ) PMID:12925582; (TS20, RNA in situ) PMID:23307637; 9 more
- Pfkfb3 (6-phosphofructo-2-kinase/fructose-2,6-biphosphatase 3): (TS22, RNA in situ) PMID:14681479
- St6galnac5: (TS22, RNA in situ) PMID:14681479
- Fgf8: (TS22, RNA in situ) PMID:14681479; (TS22, RNA in situ) PMID:34321999; 37 more
- Slc6a8: (TS22, RNA in situ) PMID:14681479
- Usp27x: (TS19, RNA in situ) PMID:16602821
- Plac1: (TS24, RNA in situ) PMID:24014101; (TS20, RNA in situ) PMID:24014101; 1 more
- Epha5: (TS21, RNA in situ) PMID:15328020; (TS25, knock-in reporter) PMID:19326470; 7 more
- Chrm4: (TS19, RNA in situ) PMID:16602821; (TS22, RNA in situ) PMID:14681479
- Arsi: (TS22, RNA in situ) PMID:20503373
- Sall3: (TS19, RNA in situ) PMID:8798152; (TS16, RNA in situ) PMID:8798152; 1 more
- Aspa: (TS19, RNA in situ) PMID:16602821; (TS22, RNA in situ) PMID:14681479
- Cox5a: (TS22, RNA in situ) PMID:14681479
- Atp5mj: (TS22, RNA in situ) PMID:24165879
- Slc14a1: (TS22, RNA in situ) PMID:14681479
- Gclc: (TS16, RNA in situ) PMID:11933164; (TS22, RNA in situ) PMID:14681479; 3 more
- Abat: (TS22, RNA in situ) PMID:14681479
- Xpo1: (TS19, immunohistochemistry) PMID:32008040; (TS22, RNA in situ) PMID:14681479
- Akt1: (TS19, RNA in situ) PMID:16602821; (TS28, western) PMID:23462102
- Eva1c: (TS22, RNA in situ) PMID:14681479; (TS20, RNA in situ) PMID:34170322
- Mtmr3 (myotubularin related protein 3): (TS22, RNA in situ) PMID:14681479
- Crb3: (TS19, RNA in situ) PMID:16602821
- Mir99ahg: (TS21, RNA in situ) PMID:15328020
- Fgf14: (TS22, RNA in situ) PMID:14681479
- Ext2: (TS19, RNA in situ) PMID:16602821; (TS22, RNA in situ) PMID:14681479
- Atp5pb: (TS22, RNA in situ) PMID:14681479
- Pmel: (TS22, RNA in situ) PMID:14681479
- Ptprg: (TS19, RNA in situ) PMID:16602821
- Wdr62: (TS17, RNA in situ) PMID:20729831; (TS18, immunohistochemistry) PMID:20890279; 2 more
- Psmb1: (TS19, RNA in situ) PMID:16602821
- Galk1: (TS22, RNA in situ) PMID:14681479
- Mtf2: (TS22, RNA in situ) PMID:14681479
- B3galt2: (TS28, knock-in reporter); (TS22, RNA in situ) PMID:14681479; 1 more
- Atm: (TS21, western) PMID:23563309; (TS22, RNA in situ) PMID:14681479; 3 more
- Foxo3: (TS19, RNA in situ) PMID:16602821; (TS24, RNA in situ) PMID:16326148
- Gpc3: (TS25, RT-PCR) PMID:17873295
- Reln: (TS15, RNA in situ) PMID:9337136; (TS15, RNA in situ) PMID:17045962; 10 more
- Eno1: (TS19, RNA in situ) PMID:16602821; (TS22, RNA in situ) PMID:14681479
- Txnrd1: (TS22, RNA in situ) PMID:14681479
- Sdhb: (TS22, RNA in situ) PMID:14681479
- Lgr4: (TS22, RNA in situ) PMID:37651925; (TS20, RNA in situ) PMID:37651925; 3 more
- Cntn2: (TS27, immunohistochemistry) PMID:22821687; (TS27, immunohistochemistry) PMID:11329126; 7 more
- Zscan22: (TS19, RNA in situ) PMID:16602821
- Dock3: (TS19, RNA in situ) PMID:16602821
- Ipo8: (TS19, RNA in situ) PMID:16602821
- Odc1: (TS22, RNA in situ) PMID:14681479; (TS19, RNA in situ) PMID:16602821
- Stau2: (TS19, RNA in situ) PMID:16602821; (TS19, immunohistochemistry) PMID:34345913
- Bckdhb: (TS22, RNA in situ) PMID:14681479
- Sdc1: (TS17, immunohistochemistry) PMID:12761845
- Tst: (TS22, RNA in situ) PMID:14681479; (TS24, RT-PCR) PMID:15142957
- H2-Aa (histocompatibility 2, class II antigen A, alpha): (TS19, RNA in situ) PMID:16602821
- Dusp18: (TS19, RNA in situ) PMID:16602821
- Ache: (TS22, RNA in situ) PMID:14681479; (TS21, immunohistochemistry) PMID:18160706
- Ldhc: (TS22, RNA in situ) PMID:14681479
- Ugt1a6b: (TS22, RNA in situ) PMID:14681479
- Ndufa9: (TS22, RNA in situ) PMID:14681479
- Prkaa2: (TS22, western) PMID:37113766
- Smarcb1: (TS19, RNA in situ) PMID:20059953
- Grtp1: (TS19, RNA in situ) PMID:16602821
- Sgo1: (TS22, RNA in situ) PMID:14681479
- Tnrc6a: (TS22, RNA in situ) PMID:14681479
- Mcidas: (TS24, immunohistochemistry) PMID:26395491; (TS28, immunohistochemistry) PMID:26395491; 6 more
- Bbs7: (TS19, RNA in situ) PMID:16602821
- Nin: (TS24, RT-PCR) PMID:15142957
- Nhs: (TS20, immunohistochemistry) PMID:19447104
- Rapgef5: (TS20, RNA in situ) PMID:14643017
- Cx3cr1: (TS17, knock-in reporter) PMID:29973370
- Camk2a: (TS19, RNA in situ) PMID:16602821
- Nisch: (TS19, RNA in situ) PMID:16602821
- Rtn4: (TS23, RT-PCR) PMID:22860215
- Eya2 (EYA transcriptional coactivator and phosphatase 2): (TS20, RNA in situ) PMID:9006082; (TS19, RNA in situ) PMID:9006082
- Celf5: (TS21, RNA in situ) PMID:16033648
- Ccr8: (TS19, RNA in situ) PMID:16602821
- Hs6st2: (TS22, RNA in situ) PMID:14681479
- Sdhc: (TS22, RNA in situ) PMID:14681479
- Pank4: (TS22, RNA in situ) PMID:14681479
- Pde6d (phosphodiesterase 6D, cGMP-specific, rod, delta): (TS22, RNA in situ) PMID:14681479
- Slco1c1: (TS19, RNA in situ) PMID:16602821
- Rpe: (TS22, RNA in situ) PMID:14681479
- Lrfn4: (TS19, RNA in situ) PMID:16828986; (TS25, RNA in situ) PMID:16828986
- Cox5b: (TS22, RNA in situ) PMID:14681479
- Mapk3: (TS22, RNA in situ) PMID:14681479; (TS19, western) PMID:19448628; 3 more
- Gpi1: (TS19, RNA in situ) PMID:18537943; (TS22, RNA in situ) PMID:14681479
- Dbnl: (TS19, RNA in situ) PMID:16602821
- Tenm1: (TS22, RNA in situ) PMID:14681479
- Ntan1: (TS22, RNA in situ) PMID:14681479
- Atp5f1a: (TS22, RNA in situ) PMID:14681479
- Elf3: (TS19, RNA in situ) PMID:16602821
- Etfdh: (TS22, RNA in situ) PMID:14681479
- AI593442: (TS22, RNA in situ) PMID:14681479
- Trp53bp2: (TS22, RNA in situ) PMID:14681479
- Got1: (TS22, RNA in situ) PMID:14681479
- Alg2: (TS22, RNA in situ) PMID:14681479
- Wwc2: (TS21, RT-PCR) PMID:23863479
- Vamp2: (TS22, RNA in situ) PMID:14681479; (TS19, RNA in situ) PMID:16602821
- A230006K03Rik: (TS28, RT-PCR) PMID:16404148
- Alms1 (ALMS1, centrosome and basal body associated): (TS19, RNA in situ) PMID:16602821
- Lfng (LFNG O-fucosylpeptide 3-beta-N-acetylglucosaminyltransferase): (TS15, RNA in situ) PMID:10675782; (TS17, RNA in situ) PMID:10675782
- Sox4os: (TS28, RT-PCR) PMID:26802803; (TS21, RNA in situ) PMID:26802803; 1 more
- Acvrl1: (TS19, RNA in situ) PMID:16602821; (TS28, knock-in reporter); 1 more
- Pdhx: (TS22, RNA in situ) PMID:14681479
- Thbs3: (TS24, RNA in situ) PMID:8288588
- Lamp2: (TS19, RNA in situ) PMID:16602821
- Kcnj6: (TS28, northern) PMID:9721208; (TS22, RNA in situ) PMID:14681479
- Ctsk: (TS19, RNA in situ) PMID:16602821
- Foxo1: (TS23, immunohistochemistry) PMID:28213137; (TS19, RNA in situ) PMID:16602821; 1 more
- Fat3 (FAT atypical cadherin 3): (TS22, immunohistochemistry) PMID:17131403; (TS28, RT-PCR) PMID:16059920; 2 more
- Fbxl5: (TS19, RNA in situ) PMID:16602821
- Tbc1d17: (TS19, RNA in situ) PMID:16602821
- Slc2a3: (TS19, RNA in situ) PMID:16602821
- Srsf10: (TS15, RNA in situ) PMID:20059953; (TS17, RNA in situ) PMID:20059953; 1 more
- Aadac (arylacetamide deacetylase): (TS22, RNA in situ) PMID:14681479
- Prkcb: (TS19, RNA in situ) PMID:16602821
- B4galt3: (TS22, RNA in situ) PMID:14681479
- Gls: (TS22, RNA in situ) PMID:14681479
- Ly6h: (TS19, RNA in situ) PMID:16602821
- Abhd4: (TS19, RNA in situ) PMID:16602821
- Chrd (chordin): (TS22, RNA in situ) PMID:14681479
- Samd3: (TS20, RNA in situ) PMID:34170322; (TS22, RNA in situ) PMID:14681479
- Wnt8b: (TS20, RNA in situ) PMID:10625551; (TS20, RNA in situ) PMID:12379852; 15 more
- Spag9: (TS19, RNA in situ) PMID:16602821
- Dpf1: (TS22, RNA in situ) PMID:14681479; (TS19, RNA in situ) PMID:16602821
- Chrnb4: (TS19, RNA in situ) PMID:16602821; (TS22, RNA in situ) PMID:14681479
- Gpc5: (TS17, RNA in situ) PMID:17107664
- Tec: (TS19, RNA in situ) PMID:16602821
- Hsp90ab1: (TS17, RNA in situ) PMID:20059953; (TS15, RNA in situ) PMID:20059953; 2 more
- Ptgs1: (TS22, RNA in situ) PMID:14681479
- Pbx1: (TS19, RNA in situ) PMID:20059953; (TS17, RNA in situ) PMID:20059953
- Gria4: (TS28, RT-PCR)
- Cdkn2a: (TS16, RT-PCR) PMID:34746147; (TS19, RNA in situ) PMID:16602821
- Erap1: (TS28, RT-PCR); (TS28, knock-in reporter)
- Map2: (TS17, immunohistochemistry) PMID:10205173; (TS19, immunohistochemistry) PMID:15469968; 17 more
- Nfia: (TS22, RNA in situ) PMID:14681479; (TS19, RNA in situ) PMID:9056636; 5 more
- G6pc3: (TS22, RNA in situ) PMID:14681479
- Pax6: (TS19, RNA in situ) PMID:9570774; (TS19, RNA in situ) PMID:11804780; 112 more
- Adrb3: (TS19, RNA in situ) PMID:16602821
- Ilf3: (TS21, RNA in situ) PMID:11804788
- Nedd8: (TS19, RNA in situ) PMID:16602821
- Bahcc1: (TS19, RNA in situ) PMID:16602821
- Neto2: (TS19, RNA in situ) PMID:16602821
- Cdc45: (TS19, RNA in situ) PMID:16602821
- Hes5: (TS24, RNA in situ) PMID:39664574; (TS19, RNA in situ) PMID:16602821; 9 more
- Pyroxd1: (TS19, RNA in situ) PMID:16602821
- Nlgn3: (TS19, RNA in situ) PMID:16602821
- Pou6f1 (POU domain, class 6, transcription factor 1): (TS19, RNA in situ) PMID:16602821
- Erdr1y: (TS19, RNA in situ) PMID:16602821
- Ccnh: (TS16, RT-PCR) PMID:34746147
- Hspa8: (TS19, immunohistochemistry) PMID:9431456
- Adarb2: (TS22, RNA in situ) PMID:14681479
- Ulk1: (TS19, RNA in situ) PMID:16602821
- Farsa: (TS22, RNA in situ) PMID:14681479
- Zfp558: (TS22, RNA in situ) PMID:14681479
- Rhoj: (TS19, RNA in situ) PMID:16602821
- Fras1: (TS28, RT-PCR) PMID:17462874
- Atp6v0e2: (TS22, RNA in situ) PMID:14681479
- Crip2: (TS17, RNA in situ) PMID:15618518
- Abr: (TS19, RNA in situ) PMID:16602821
- Abcc4: (TS22, RNA in situ) PMID:14681479
- Pik3r1: (TS22, RNA in situ) PMID:14681479
- Ddr1: (TS19, RNA in situ) PMID:16602821
- Pnp: (TS22, RNA in situ) PMID:14681479
- Fgg: (TS27, immunohistochemistry) PMID:9788960
- S100a10: (TS19, RNA in situ) PMID:16602821; (TS22, RNA in situ) PMID:14681479
- Cacnb2: (TS24, RT-PCR) PMID:20188150; (TS28, RT-PCR) PMID:20188150; 1 more
- Fzd3: (TS22, RNA in situ) PMID:14681479; (TS19, RNA in situ) PMID:18364260; 3 more
- Syt7: (TS22, RNA in situ) PMID:14681479
- Ntrk3: (TS17, RNA in situ) PMID:18848646; (TS27, western) PMID:16368089; 4 more
- Cox6b1: (TS22, RNA in situ) PMID:14681479; (TS22, RNA in situ) PMID:24165879
- Eif2b1: (TS19, RNA in situ) PMID:16602821; (TS23, RNA in situ) PMID:21267068
- Ctbp1: (TS19, RNA in situ) PMID:20059953
- Nptx1: (TS19, RNA in situ) PMID:16602821
- Dbh: (TS28, RT-PCR) PMID:26402067
- Prpf40a: (TS22, RNA in situ) PMID:14681479; (TS19, RNA in situ) PMID:16602821
- Aif1: (TS22, immunohistochemistry) PMID:40770097
- Mtmr2: (TS28, knock-in reporter)
- Macf1: (TS19, RNA in situ) PMID:16602821
- St3gal5: (TS22, RNA in situ) PMID:14681479; (TS21, RNA in situ) PMID:11059835; 2 more
- Pla2r1: (TS19, RNA in situ) PMID:16602821
- Tm4sf20: (TS19, RNA in situ) PMID:16602821
- Kcnab2: (TS19, RNA in situ) PMID:16602821
- Hif1a: (TS15, RNA in situ) PMID:20059953; (TS17, RNA in situ) PMID:20059953; 2 more
- Agtr1a: (TS19, RNA in situ) PMID:16602821
- Glra3: (TS28, RT-PCR); (TS28, knock-in reporter)
- Id4: (TS19, RNA in situ) PMID:15469968; (TS19, RNA in situ) PMID:8989524; 10 more
- Slc19a1: (TS22, RNA in situ) PMID:14681479
- Ak2: (TS22, RNA in situ) PMID:14681479
- Btf3: (TS17, RNA in situ) PMID:20059953; (TS22, RNA in situ) PMID:14681479; 2 more
- Nrk: (TS22, RNA in situ) PMID:14681479
- Suclg1: (TS22, RNA in situ) PMID:14681479
- Chl1: (TS19, RNA in situ) PMID:16602821; (TS20, RNA in situ) PMID:34170322
- P3h4: (TS22, RNA in situ) PMID:14681479
- Cyp2j9 (cytochrome P450, family 2, subfamily j, polypeptide 9): (TS22, RNA in situ) PMID:14681479
- Itm2b: (TS19, RNA in situ) PMID:16602821
- Scn3a: (TS21, RT-PCR) PMID:14973256
- Ackr5: (TS19, RNA in situ) PMID:16602821
- Lrrn1: (TS21, RNA in situ) PMID:15890332; (TS17, RNA in situ) PMID:18848646
- Ca9: (TS28, immunohistochemistry) PMID:15385577
- Nae1: (TS19, RNA in situ) PMID:16602821
- Ercc5: (TS19, RNA in situ) PMID:16602821
- Ciita: (TS19, RNA in situ) PMID:16602821
- Scn2a: (TS21, RT-PCR) PMID:14973256
- Pla2g7: (TS22, RNA in situ) PMID:14681479
- Kcnj9: (TS19, RNA in situ) PMID:16602821
- Btg2 (BTG anti-proliferation factor 2): (TS16, immunohistochemistry) PMID:11306625; (TS17, immunohistochemistry) PMID:11306625; 3 more
- Kbtbd4: (TS23, RNA in situ) PMID:21267068
- Ppp4r3b: (TS19, RNA in situ) PMID:16602821
- Asl (argininosuccinate lyase): (TS22, RNA in situ) PMID:14681479
- Trappc10: (TS22, RNA in situ) PMID:14681479
- Iws1: (TS28, immunohistochemistry) PMID:30208029
- Ppt1: (TS28, immunohistochemistry) PMID:10611498; (TS22, RNA in situ) PMID:14681479
- Zfyve19: (TS19, RNA in situ) PMID:16602821
- Wnt10b: (TS22, RNA in situ) PMID:14681479; (TS15, RNA in situ) PMID:35831952
- Cxcr3: (TS28, knock-in reporter)
- Pprc1: (TS19, RNA in situ) PMID:20059953
- Nav2: (TS24, RT-PCR) PMID:15142957; (TS28, RT-PCR) PMID:32081718; 1 more
- Myb: (TS19, RNA in situ) PMID:16602821; (TS22, RNA in situ) PMID:34321999; 1 more
- Dpysl2: (TS19, RNA in situ) PMID:16602821; (TS22, RNA in situ) PMID:14681479
- Mir138-2: (TS27, RT-PCR) PMID:21718763; (TS24, RT-PCR) PMID:21718763; 1 more
- Dlst: (TS22, RNA in situ) PMID:14681479
- Wars1: (TS22, RNA in situ) PMID:14681479; (TS19, RNA in situ) PMID:16602821
- Cdipt: (TS22, RNA in situ) PMID:14681479
- Epha8: (TS22, RNA in situ) PMID:14681479
- Cox6c: (TS22, RNA in situ) PMID:14681479
- Vstm5: (TS28, RT-PCR) PMID:27683913
- Phc1: (TS22, RNA in situ) PMID:14681479
- Kremen1 (kringle containing transmembrane protein 1): (TS15, RNA in situ) PMID:11267660; (TS22, RNA in situ) PMID:14681479; 1 more
- Pkm: (TS22, RNA in situ) PMID:14681479
- Mad1l1: (TS19, immunohistochemistry) PMID:35905187
- Tnfrsf19: (TS21, RNA in situ) PMID:12763585; (TS21, RNA in situ) PMID:10764796; 1 more
- Dbt: (TS22, RNA in situ) PMID:14681479
- Cnp (2',3'-cyclic nucleotide 3' phosphodiesterase): (TS28, immunohistochemistry) PMID:11588182
- Sfn: (TS22, RNA in situ) PMID:14681479
- Ccdc50: (TS18, western) PMID:33277610; (TS28, RT-PCR) PMID:33277610
- Zfpm1: (TS22, RNA in situ) PMID:14681479
- Mafg: (TS22, RNA in situ) PMID:14681479
- Abl1: (TS22, RNA in situ) PMID:14681479; (TS15, immunohistochemistry) PMID:9883720
- Top2a: (TS22, RNA in situ) PMID:14681479
- Ube3b: (TS22, RNA in situ) PMID:14681479
- Fem1c: (TS19, RNA in situ) PMID:16602821
- Mir370: (TS17, RNA in situ) PMID:23399934; (TS19, RNA in situ) PMID:23399934; 1 more
- Magel2: (TS20, RNA in situ) PMID:10915770; (TS17, RNA in situ) PMID:10915770
- Slc27a1: (TS22, RNA in situ) PMID:14681479
- Gm40264: (TS28, RT-PCR) PMID:28335007
- Casz1: (TS17, RNA in situ) PMID:12351199; (TS20, RNA in situ) PMID:12351199; 3 more
- Elf4: (TS22, RNA in situ) PMID:14681479
- Smpd2: (TS22, RNA in situ) PMID:14681479
- Ifrd2: (TS25, RNA in situ) PMID:9722946
- Melk: (TS22, RNA in situ) PMID:14681479; (TS21, RNA in situ) PMID:14651920; 2 more
- Polr2j: (TS22, RNA in situ) PMID:14681479
- Htt: (TS20, RNA in situ) PMID:8528205; (TS22, RNA in situ) PMID:8528205
- Ascl2: (TS22, RNA in situ) PMID:14681479
- Gapdh: (TS24, RT-PCR) PMID:20805681; (TS22, RNA in situ) PMID:14681479; 5 more
- Parva: (TS22, RNA in situ) PMID:14681479
- Ap3b2: (TS22, RNA in situ) PMID:7671305
- Sorbs1: (TS20, RNA in situ) PMID:31351040; (TS19, RNA in situ) PMID:16602821
- Lpl: (TS22, RNA in situ) PMID:14681479
- Gm9222: (TS27, RNA in situ) PMID:14651920; (TS21, RNA in situ) PMID:14651920; 1 more
- Agps: (TS22, RNA in situ) PMID:14681479
- Atp6v0b: (TS22, RNA in situ) PMID:14681479
- Gas5: (TS22, RNA in situ) PMID:14681479
- Pf4 (platelet factor 4): (TS19, RNA in situ) PMID:16602821
- Dkc1: (TS24, RNA in situ) PMID:10903840
- Foxb2: (TS22, RNA in situ) PMID:14681479
- Pfas: (TS22, RNA in situ) PMID:14681479
- Ttc28: (TS19, RNA in situ) PMID:16602821
- Plcg1: (TS22, RNA in situ) PMID:14681479
- Nrip1: (TS19, RNA in situ) PMID:16602821; (TS22, RNA in situ) PMID:14681479
- Elovl6: (TS22, RNA in situ) PMID:14681479
- Hk2: (TS22, RNA in situ) PMID:14681479
- Uros: (TS22, RNA in situ) PMID:14681479
- Ugt1a6a: (TS22, RNA in situ) PMID:14681479
- Pcsk1n: (TS22, RNA in situ) PMID:14681479
- Cnih2: (TS22, RNA in situ) PMID:14681479
- Sh3bp2 (SH3-domain binding protein 2): (TS23, RNA in situ) PMID:21267068
- Pla2g10: (TS22, RNA in situ) PMID:14681479
- Atp6v0c: (TS19, RNA in situ) PMID:16602821; (TS22, RNA in situ) PMID:14681479
- St6gal1: (TS22, RNA in situ) PMID:14681479
- Lrrn2: (TS17, RNA in situ) PMID:18848646
- Pcsk9: (TS20, RNA in situ) PMID:12552133
- Rtn2: (TS22, RNA in situ) PMID:14681479; (TS17, RNA in situ) PMID:15618518; 1 more
- Col9a3: (TS19, RNA in situ) PMID:16602821
- Smpd3: (TS22, RNA in situ) PMID:14681479
- Smad1: (TS22, RNA in situ) PMID:14681479
- Ngfr: (TS18, RNA in situ) PMID:12204258; (TS19, RNA in situ) PMID:16602821; 1 more
- Akt3: (TS21, RNA in situ) PMID:15328020; (TS19, RNA in situ) PMID:16602821
- Acad9: (TS22, RNA in situ) PMID:14681479
- Slit2: (TS21, RNA in situ) PMID:10102269; (TS21, RNA in situ) PMID:11830575; 9 more
- Gyg1: (TS22, RNA in situ) PMID:14681479
- Alk: (TS24, immunohistochemistry) PMID:16458083; (TS19, immunohistochemistry) PMID:16458083; 8 more
- Malat1: (TS19, RNA in situ) PMID:16602821
- Alkbh1: (TS19, RNA in situ) PMID:21072209
- Map3k4: (TS24, RNA in situ) PMID:17145501
- Ptms: (TS22, RNA in situ) PMID:24165879
- Kcnb2: (TS22, RNA in situ) PMID:20015959
- Hmga2: (TS17, RNA in situ) PMID:20059953; (TS19, RNA in situ) PMID:20059953; 1 more
- Setbp1: (TS21, RNA in situ) PMID:15328020; (TS19, RNA in situ) PMID:16602821
- Itga3: (TS19, RNA in situ) PMID:16602821; (TS22, RNA in situ) PMID:14681479
- Dars1: (TS22, RNA in situ) PMID:14681479
- Notch1: (TS24, RNA in situ) PMID:25038227; (TS22, RT-PCR) PMID:11937492; 5 more
- Eif4a3: (TS17, immunohistochemistry) PMID:27618312; (TS17, RT-PCR) PMID:27618312
- Tcf7l2: (TS22, RNA in situ) PMID:14681479
- Nsg1: (TS19, RNA in situ) PMID:16602821
- Gpx6: (TS22, RNA in situ) PMID:14681479
- P4ha3 (procollagen-proline, 2-oxoglutarate 4-dioxygenase (proline 4-hydroxylase), alpha polypeptide III): (TS22, RNA in situ) PMID:14681479
- Wnt9b: (TS15, RNA in situ) PMID:35831952; (TS22, RNA in situ) PMID:14681479
- Slc15a2: (TS22, RNA in situ) PMID:14681479
- 4930507D05Rik: (TS19, RNA in situ) PMID:16602821
- Nexmif: (TS20, RNA in situ) PMID:19524067; (TS20, RNA in situ) PMID:22531377
- Poglut2: (TS28, RT-PCR) PMID:11167020
- Gak: (TS19, RNA in situ) PMID:16602821
- Ptprm: (TS22, RNA in situ) PMID:14681479; (TS22, RNA in situ) PMID:9510027
- Trim2: (TS19, RNA in situ) PMID:16602821; (TS16, RNA in situ) PMID:15618518
- Hdac10: (TS19, RNA in situ) PMID:16602821
- Myo7a: (TS19, RNA in situ) PMID:16602821
- Frem2 (Fras1 related extracellular matrix protein 2): (TS28, RT-PCR) PMID:17462874
- Gsc2 (goosecoid homebox 2): (TS19, RNA in situ) PMID:16602821
- Hspa12b: (TS19, RNA in situ) PMID:16602821
- Mirlet7g: (TS24, RT-PCR) PMID:21718763; (TS27, RT-PCR) PMID:21718763; 1 more
- Cacna1c: (TS28, RT-PCR) PMID:20188150; (TS24, RT-PCR) PMID:20188150; 2 more
- Col11a1: (TS24, RNA in situ) PMID:8563024
- Tmem9: (TS19, RNA in situ) PMID:16602821
- Psph: (TS25, RNA in situ) PMID:14651920; (TS22, RNA in situ) PMID:14681479; 2 more
- Camk1: (TS19, RNA in situ) PMID:16602821
- Prr12: (TS19, RNA in situ) PMID:16602821
- Homer2: (TS28, RT-PCR) PMID:10493740
- Zfp41: (TS17, RNA in situ) PMID:15618518; (TS18, RNA in situ) PMID:15618518
- Serpinh1: (TS19, RNA in situ) PMID:16602821
- Suv39h1: (TS22, RNA in situ) PMID:14681479; (TS20, RNA in situ) PMID:10202156; 1 more
- Prkci: (TS23, immunohistochemistry) PMID:23863479
- Guk1: (TS22, RNA in situ) PMID:14681479
- Grm1 (glutamate receptor, metabotropic 1): (TS22, RNA in situ) PMID:14681479; (TS28, RT-PCR); 11 more
- Impdh2: (TS22, RNA in situ) PMID:14681479
- E2f1: (TS20, RNA in situ) PMID:21194568; (TS16, RT-PCR) PMID:34746147
- Pdk3: (TS22, RNA in situ) PMID:14681479
- Fgf6: (TS27, RNA in situ) PMID:8883961; (TS22, RNA in situ) PMID:14681479; 1 more
- Chodl: (TS22, RNA in situ) PMID:14681479
- Mir497: (TS24, RT-PCR) PMID:21718763; (TS27, RT-PCR) PMID:21718763; 1 more
- Srm: (TS22, RNA in situ) PMID:14681479
- Acap3: (TS28, RT-PCR) PMID:27330119
- Fmod: (TS19, RNA in situ) PMID:16602821
- Slc7a3: (TS25, RT-PCR) PMID:17873295
- Polr1d: (TS22, RNA in situ) PMID:14681479
- Rrm1 (ribonucleotide reductase M1): (TS22, RNA in situ) PMID:14681479
- Ube2e1: (TS17, RNA in situ) PMID:22783725
- Hacd4: (TS19, RNA in situ) PMID:16602821
- Pde7b (phosphodiesterase 7B): (TS19, RNA in situ) PMID:16602821; (TS22, RNA in situ) PMID:14681479
- Memo1: (TS22, RNA in situ) PMID:14681479
- Msi2: (TS19, RNA in situ) PMID:16602821; (TS17, immunohistochemistry) PMID:11588182
- Rpn2: (TS22, RNA in situ) PMID:14681479
- Gabrg2: (TS19, RNA in situ) PMID:16602821; (TS23, RNA in situ) PMID:21267068
- Dynll1: (TS19, RNA in situ) PMID:16602821
- Creb3l4: (TS19, RNA in situ) PMID:16602821
- Casp1: (TS21, RNase protection) PMID:10618441; (TS23, RNase protection) PMID:10618441; 3 more
- Akap8: (TS22, RNA in situ) PMID:14681479
- Lhx8 (LIM homeobox protein 8): (TS22, RNA in situ) PMID:14681479; (TS21, RNA in situ) PMID:27847324; 7 more
- Nanos1: (TS19, western) PMID:26609159; (TS19, RNA in situ) PMID:16602821; 1 more
- Dusp12: (TS19, RNA in situ) PMID:16602821
- Mtmr6: (TS22, RNA in situ) PMID:14681479
- Cpt1a (carnitine palmitoyltransferase 1a, liver): (TS22, RNA in situ) PMID:14681479
- Hsd17b12 (hydroxysteroid (17-beta) dehydrogenase 12): (TS25, RNA in situ) PMID:14651920; (TS21, RNA in situ) PMID:14651920; 1 more
- Bcas2: (TS19, RNA in situ) PMID:16602821
- Pde7a: (TS22, RNA in situ) PMID:14681479
- Ndufb11: (TS15, RNA in situ) PMID:16962385; (TS19, RNA in situ) PMID:16602821; 2 more
- Kif18a (kinesin family member 18A): (TS19, RNA in situ) PMID:16602821; (TS19, RT-PCR) PMID:35905187
- Dok1: (TS19, RNA in situ) PMID:16602821
- Uchl4 (ubiquitin carboxyl-terminal esterase L4): (TS23, RNA in situ) PMID:21267068
- Epb41: (TS19, RNA in situ) PMID:16602821
- Dock2: (TS19, RNA in situ) PMID:16602821
- Shisa2: (TS19, RNA in situ) PMID:16773659; (TS15, RNA in situ) PMID:17481602
- Dlg3: (TS19, RNA in situ) PMID:16602821
- Rufy3: (TS19, immunohistochemistry) PMID:24720729; (TS19, RNA in situ) PMID:16602821; 1 more
- Gmip: (TS24, RT-PCR) PMID:15142957
- Pbk: (TS27, RNA in situ) PMID:14651920; (TS22, RNA in situ) PMID:14681479; 2 more
- Cspg4: (TS24, immunohistochemistry) PMID:11329183
- Pdha2: (TS22, RNA in situ) PMID:14681479
- Taf1d: (TS22, RNA in situ) PMID:14681479
- Mthfd1l: (TS22, RNA in situ) PMID:14681479
- Parp2: (TS19, RNA in situ) PMID:16602821
- Otud4: (TS19, RT-PCR) PMID:35830814
- Pla2g12a: (TS22, RNA in situ) PMID:14681479
- Sox13: (TS20, immunohistochemistry) PMID:15896852
- Tgif2: (TS18, RNA in situ) PMID:15618518; (TS26, RT-PCR) PMID:15749073; 5 more
- Hcrt: (TS19, RNA in situ) PMID:16602821
- Sbk1: (TS22, RNA in situ) PMID:14681479
- Kif17: (TS19, RNA in situ) PMID:16602821
- Polr2l: (TS22, RNA in situ) PMID:14681479
- Septin6: (TS19, RNA in situ) PMID:16602821
- Egr1: (TS19, RNA in situ) PMID:16602821
- Gusb: (TS22, RNA in situ) PMID:14681479
- Washc5: (TS23, RNA in situ) PMID:21267068
- Neurog1: (TS19, RNA in situ) PMID:11003836; (TS22, RNA in situ) PMID:14681479; 4 more
- Dnajc16: (TS22, RNA in situ) PMID:14681479
- Mir106a: (TS24, RT-PCR) PMID:21718763; (TS28, RT-PCR) PMID:21718763; 1 more
- Olig1: (TS19, RNA in situ) PMID:16602821
- Pank3: (TS22, RNA in situ) PMID:14681479
- Mir7-1: (TS20, RNA in situ) PMID:30578296
- Top1: (TS22, northern) PMID:1372074; (TS28, northern) PMID:1372074
- Dut (deoxyuridine triphosphatase): (TS19, RNA in situ) PMID:16602821
- Adcy2: (TS19, RNA in situ) PMID:16602821; (TS22, RNA in situ) PMID:14681479
- Fuca2: (TS22, RNA in situ) PMID:14681479
- Zfp40: (TS21, RNA in situ) PMID:8432396
- Pla2g15 (phospholipase A2, group XV): (TS22, RNA in situ) PMID:14681479
- Plxnb2: (TS22, RNA in situ) PMID:14681479

Identifier: EMAPA:16910
Parent terms: part of future forebrain; part of forebrain
Child terms with annotated genes: telencephalic vesicle (11); telencephalon floor plate (5); telencephalon lateral wall (3087); telencephalon roof plate (11); telencephalon mantle layer (800); telencephalon marginal layer (162); telencephalon ventricular layer (3087); lateral ventricle (451); cerebral cortex (7302); choroid invagination (434); corpus striatum (3260); telencephalon meninges (180); olfactory lobe (5178); temporal lobe (43); allocortex (4973); ganglionic eminence (1876); basal ganglia (2865); telencephalon septum (1389); hippocampus (4804); basal forebrain (548); hippocampal formation (4970); dentate gyrus primordium (21); prospective hippocampal fissure (3); telencephalon subventricular zone (1279); cerebral hemisphere (7315); cortical hem (101); rostral migratory stream (105); pallium (5258); subpallium (42); cortical antihem (13); telencephalon vascular element (33)
